geometry
Homo sapiens, Harmonizome dataset GeneRIF Biological Term Annotations

Set type: biological term
Association: gene-biological term associations from literature-supported statements describing functions of genes
Measurement: association by literature curation

Genes (38):
ADRB2, ADRB3, AHSG, ANKH, APP, AURKB, CA2, COL1A1, CYP3A5, EEA1, ENPP1, ESR1, FZD1, GALK1, GALK2, GART, GHSR, GNB3, HOXA7, KARS1, MGAT1, NOS3, PACSIN2, PAH, POLB,
POR, PRL, PTH, PTPA, SNCA, SOD1, TNFRSF11B, TNFSF11, TOP1MT, TOP2A, TRPS1, VASP, WNT10B
